# meiotic nuclear division

Organism: Aspergillus nidulans FGSC A4
Source: Gene Ontology annotations
Aspect: biological process
Evidence codes: IEA electronic annotation

One of the two nuclear divisions that occur as part of the meiotic cell cycle.

Genes annotated directly (1):
- cdcA (phosphoprotein phosphatase CDC14): involved in, IEA

Further genes annotated to more specific terms (34):
alpA, ANIA_00162, ANIA_00556, ANIA_00598, ANIA_00855, ANIA_00957, ANIA_01237, ANIA_01545, ANIA_01843, ANIA_01928, ANIA_02973, ANIA_03446, ANIA_03450, ANIA_03451, ANIA_03619, ANIA_04085, ANIA_04752, ANIA_05403, ANIA_05406, ANIA_05514, ANIA_05516, ANIA_05815, ANIA_06728, ANIA_06878, ANIA_07048,
ANIA_08259, ANIA_08713, ANIA_09092, ANIA_10677, bimB, klpA, mus81, nuf2, skpA

Identifier: GO:0140013
Synonyms: meiosis
Parent terms: is a nuclear division; is a meiotic cell cycle process
Child terms with annotated genes: meiosis I (28); meiosis II (1); meiotic chromosome segregation (14); meiotic spindle midzone assembly (1)
